GOBP_HOST_MEDIATED_PERTURBATION_OF_VIRAL_GENOME_REPLICATION
Mus musculus, MSigDB 2026.2.Mm, GO biological process

host-mediated perturbation of viral genome replication

Exact source: GO:0044827

Members (11):
Eef1a1 Hspa8 Nucks1 Pik3c3 Ppib Stom Tbc1d20 Vapa Vapb Ythdc2 Zfyve1
